TMEM219
Homo sapiens, Enrichr library BioPlex 2017

Set type: proteins that physically interact with the named protein or belong to its complex
Resource: http://bioplex.hms.harvard.edu/

Genes (10):
- UPK1A (uroplakin 1A)
- ZACN (zinc activated ion channel)
- BTNL8 (butyrophilin like 8)
- CHRNA3 (cholinergic receptor nicotinic alpha 3 subunit)
- HLA-DQA1 (major histocompatibility complex, class II, DQ alpha 1)
- MCOLN3 (mucolipin TRP cation channel 3)
- NRN1 (neuritin 1)
- PON2 (paraoxonase 2)
- ITM2B (integral membrane protein 2B)
- TCTN2 (tectonic family member 2)
